Myoglobinuria
Homo sapiens, Harmonizome dataset DisGeNET Gene-Phenotype Associations

Presence of myoglobin in the urine. (Human Phenotype Ontology, HP_0002913)

Link: https://www.disgenet.org/browser/0/1/0/C0027080
Set type: phenotype
Association: gene-phenotype associations curated from genetic association studies
Measurement: genetic association by data aggregation from genome-wide association and other genetic association studies

Genes (17):
PYGM CPT2 SGCB PGAM2 ANO5 TANGO2 HADH ISCU HADHB RYR1 DMD GSR LPIN1 CACNA1S HADHA LDHA PGK1
